# neural tube formation

Organism: Bos taurus
Source: Gene Ontology annotations
Aspect: biological process
Evidence codes: IEA electronic annotation; ISS sequence or structural similarity

The formation of a tube from the flat layer of ectodermal cells known as the neural plate. This will give rise to the central nervous system.

Genes annotated directly (2):
- SLC39A12 (solute carrier family 39 member 12): involved in, ISS
- PTCH1 (patched 1): involved in, IEA

Further genes annotated to more specific terms (13):
- BMP7 (bone morphogenetic protein 7)
- CELSR1 (cadherin EGF LAG seven-pass G-type receptor 1)
- DEAF1 (DEAF1 transcription factor)
- FUZ (fuzzy planar cell polarity protein)
- LMO4 (LIM domain only 4)
- LRP2 (LDL receptor related protein 2)
- MTHFD1L (methylenetetrahydrofolate dehydrogenase (NADP+ dependent) 1 like)
- PHACTR4 (phosphatase and actin regulator 4)
- PLXNB2 (plexin B2)
- PRICKLE1 (prickle planar cell polarity protein 1)
- SCRIB (scribble planar cell polarity protein)
- TGFB1 (transforming growth factor beta 1)
- TRAF6 (TNF receptor associated factor 6)

Identifier: GO:0001841
Synonyms: neural tube morphogenesis; neurulation
Parent terms: is a embryonic epithelial tube formation; part of neural tube development
Child terms with annotated genes: primary neural tube formation (13)
